Organism: Caenorhabditis elegans
Source: Gene Ontology annotations
Aspect: molecular function
Evidence codes: IBA biological aspect of ancestor; IEA electronic annotation

Genes annotated directly (3):
- Y54F10AR.1: enables, IEA; IBA
- Y71G12B.17: enables, IEA; IBA
- pitp-1 (DDHD domain-containing protein): enables, IEA; IBA

GO term: phosphatidylinositol transfer activity
Removes phosphatidylinositol from a membrane or a monolayer lipid particle, transports it through the aqueous phase while protected in a hydrophobic pocket, and brings it to an acceptor membrane or lipid particle.
Identifier: GO:0008526
Synonyms: phosphatidylinositol carrier activity
Parent terms: is a lipid transfer activity
